Transcription factor: POU4F1 (POU class 4 homeobox 1)
Species: Homo sapiens
Database: ChEA3 tissue library, muscle
Content: genes co-expressed with the factor in samples of this tissue

Co-expressed genes (300):
E2F2, RP11-746P2.3, TP73, MNX1, DDX12P, USP1, FANCI, CDC7, TLX3, MYBL2, BLM, RP6-24A23.6, RPS2, FANCA, EXO1, RP11-599J14.2, IRS4, FANCD2, NKX2-1, DLX4, CHTF18, CARMIL3, CSNK1E, EEF1G, RAD54L,
NEMP1, NCAPG2, NKX2-4, RBBP4, BARHL2, NELL1, TROAP, RADX, DDX11, RRP1B, DHFR, RPL7A, SPDYC, TICRR, RPL4, CDC25A, FOXC1, LIG1, ZIC5, HMGN2, GSTM3P1, CDT1, SCML2, TIMELESS, ASF1B,
NCAPD3, FOXRED2, SMC1A, DTL, CKMT1B, EME1, SFTA3, MCM4, RP5-862P8.2, RECQL4, RP11-22B23.1, CBY2, NUSAP1, ZWINT, PDX1, RFC5, RAD51AP1, UTF1, FOXG1, CDK2, UPF3B, RFC3, TOP3A, HEY1, MCM3,
RFC2, CDC45, CRYGD, NUP205, PRSS30P, PLAC1, HNRNPA1, H2BW1, RBM11, CASP2, GRID2IP, FANCG, FOXB1, SP9, E2F1, SMC4, HMGN1, ZIC2, SHMT2, CDCA5, RPS4X, PKMYT1, MCM2, MCM7, LBR,
NKX2-8, GLA, MYT1, RNASEH2A, MSH2, CDC6, DMBX1, FOXM1, NUP210, CBX2, NKX2-2, MAD2L1, MDC1, RPL36A, POLE, NCAPH, MAPK8IP2, ANKRD34B, MAP7D2, PARP1, PRC1, NASP, SERTM1, CKMT1A, BCOR,
ZBTB33, DSN1, NUP62CL, HOXD13, ILF3, LMNB1, MCM10, FMR1, HNRNPA3, ESPL1, TMPO, TCOF1, IPO9, GFI1, BEX5, HMX2, IQGAP3, FBXO5, PMAIP1, PRR14, MARS1, KHDRBS1, GPRASP2, PCNA, RNF40,
TMEM132E, SLAIN1, LARGE2, ERCC6L, RNF138, AP000936.1, PKN3, TOP2A, POLD1, NMU, RP11-819M15.2, RCC2, PHGDH, HDAC1, NSD2, CNOT6, KIF22, H1-0, C21orf58, SPAG5, SEPTIN3, VHL, SMARCD1, TACC3, ATAD5,
CENPU, RBM26, SYNGR4, FIGNL1, LMX1B, DCLRE1A, RHBDL3, TOMM20, SMIM45, HAUS6, GINS1, PASK, CDK1, HNRNPD, RPL5, CDCA7, TUBB8B, PABIR2, CKB, E2F6P4, UBE2C, P2RX2, POLA2, HASPIN, SERBP1,
ARF1, RFC4, NCAPD2, TOPBP1, RPL8, OTX1, PRDM13, PYGL, KIF4A, GTSE1, MAGEB18, PLCG1, GLO1, RPS7, SASS6, NONO, RPL39, TRAIP, FBL, RUMY4, SUPT16H, NUCKS1, BRCA1, NUF2, SPIN4,
NUP160, SRSF2, RBBP7, HNRNPA2B1, YTHDF2, HOXD10, CHAF1A, SSRP1, TEDC2, SCML1, TMEM106C, OLIG2, KNTC1, NCAPH2, AURKB, MCM6, DMRTA2, SNRNP200, MMD2, TUBA1B, YARS1, CBS, KIF11, BORA, PRRC2A,
TTF2, DONSON, CSE1L, RUMY2, SKP2, KHSRP, TCF19, PVALEF, RCCD1, JPT2, CENPH, ASNS, MSH6, SRSF11, HNRNPH1, YWHAE, ERO1B, ALG6, PLK4, HNRNPUL1, CAMKV, FEN1, EEF2, DEPDC1, ZIC3,
CYP27B1, PPP1R8, RPL29, RRM2, XPO1, KIFC1, RPL7L1, GLB1L2, DNMT1, EN2, MIS18A, SRP9, HMX1, OIT3, NUP133, RAB6D, SLC27A2, MZT1, NTN5, ZNF24, GRK6, MAGEB2, COCH, MAGEB1, AGK
